Organism: Homo sapiens
Source: Harmonizome dataset DisGeNET Gene-Disease Associations
Set type: disease
Association: gene-disease associations curated from genetic association studies
Measurement: genetic association by data aggregation from genome-wide association and other genetic association studies

Genes (31):
ABCB1, AHR, ANO1, CALCA, CCL27, CCR10, CD14, CD38, CLEC4E, CX3CL1, CYBB, CYP2B6, EPO, ESR1, ESR2, FEV, GABPA, GSTK1, GSTM1, HLA-B, HLA-DRB1, IL13, IL4, IL5, NFE2L2,
NGF, SDC1, SLCO6A1, TBPL1, TNF, TYRP1

Set: Cutaneous Hypersensitivity
Link: https://www.disgenet.org/browser/0/1/0/C0585186
